Organism: Homo sapiens
Source: miEAA, miRTarBase mature

microRNAs (33):
hsa-miR-510-3p, hsa-miR-331-3p, hsa-miR-4430, hsa-miR-494-3p, hsa-miR-4653-3p, hsa-miR-1227-3p, hsa-miR-8068, hsa-miR-106b-5p, hsa-miR-5580-3p, hsa-miR-92b-3p, hsa-miR-4659b-5p, hsa-miR-4477a, hsa-miR-3135b, hsa-miR-6126, hsa-miR-4666a-5p, hsa-miR-3652, hsa-miR-4659a-5p, hsa-miR-8060, hsa-miR-4748, hsa-miR-219a-1-3p, hsa-miR-92a-3p, hsa-miR-484, hsa-miR-3665, hsa-miR-5087, hsa-miR-181d-5p,
hsa-miR-455-5p, hsa-miR-605-3p, hsa-miR-3924, hsa-miR-4464, hsa-miR-4493, hsa-miR-657, hsa-miR-744-5p, hsa-miR-25-3p

microRNA set: RPS14
